ZSCAN5A (Homo sapiens): relations recorded in curated interaction databases

ZSCAN5A interacts with ACTN3 (BioGRID) [PMID 33961781]; APP (BioGRID) [PMID 21832049]; BCKDHA (BioGRID) [PMID 33961781]; CAMKV (BioGRID) [PMID 33961781]; CDYL2 (IntAct/BioGRID) [PMID 26496610]; CIB3 (IntAct/BioGRID) [PMID 32296183]; CSNK2A1 (IntAct/BioGRID) [PMID 28514442, 33961781]; CSNK2A2 (IntAct/BioGRID) [PMID 28514442, 33961781]; CSNK2B (IntAct/BioGRID) [PMID 28514442, 33961781]; CYSRT1 (IntAct/BioGRID) [PMID 32296183]; DDX39A (BioGRID) [PMID 32393512]; DYNLL2 (BioGRID) [PMID 33961781]; EPHB4 (IntAct/BioGRID) [PMID 26496610]; GAPDHS (BioGRID) [PMID 33961781]; H4C1 (BioGRID) [PMID 30804502]; H4C11 (BioGRID) [PMID 30804502]; H4C12 (BioGRID) [PMID 30804502]; H4C13 (BioGRID) [PMID 30804502]; H4C14 (BioGRID) [PMID 30804502]; H4C15 (BioGRID) [PMID 30804502]; H4C16 (BioGRID) [PMID 30804502]; H4C2 (BioGRID) [PMID 30804502]; H4C3 (BioGRID) [PMID 30804502]; H4C4 (BioGRID) [PMID 30804502]; H4C5 (BioGRID) [PMID 30804502].
ZSCAN5A interacts with H4C6 (BioGRID) [PMID 30804502]; H4C8 (BioGRID) [PMID 30804502]; H4C9 (BioGRID) [PMID 30804502]; HDAC3 (IntAct/BioGRID) [PMID 28514442, 33961781]; HMGA1 (IntAct/BioGRID) [PMID 26496610]; HNF4A (BIND) [PMID 14988562]; IPO8 (IntAct/BioGRID) [PMID 26496610, 28514442, 33961781]; KDM1A (IntAct/BioGRID) [PMID 28514442, 33961781]; MRPS12 (IntAct/BioGRID) [PMID 26496610]; MYH1 (BioGRID) [PMID 33961781]; MYH4 (BioGRID) [PMID 33961781]; MYH7 (BioGRID) [PMID 33961781]; MYH8 (BioGRID) [PMID 33961781]; NCOR1 (IntAct/BioGRID) [PMID 28514442, 33961781]; NCOR2 (IntAct/BioGRID) [PMID 28514442, 33961781]; NFU1 (IntAct/BioGRID) [PMID 32296183]; OBSL1 (IntAct/BioGRID) [PMID 28514442, 33961781]; PRNP (BioGRID) [PMID 36543142]; RCOR1 (IntAct/BioGRID) [PMID 28514442, 33961781]; RCOR2 (IntAct/BioGRID) [PMID 28514442, 33961781]; RCOR3 (IntAct/BioGRID) [PMID 28514442, 33961781]; SCAND1 (IntAct/BioGRID) [PMID 28514442, 33961781]; ZMYM2 (IntAct/BioGRID) [PMID 26496610, 28514442, 32891193, 33961781]; ZMYM3 (BioGRID) [PMID 33961781]; ZMYM4 (IntAct/BioGRID) [PMID 26496610, 27705803, 28514442, 33961781].
ZSCAN5A interacts with ZNF616 (IntAct/BioGRID) [PMID 26496610].